Organism: Homo sapiens
Source: Gene Ontology annotations
Aspect: cellular component
Evidence codes: IBA biological aspect of ancestor; IDA direct assay; IEA electronic annotation; ISS sequence or structural similarity; TAS traceable author statement

Genes annotated directly (25):
- ANK3 (ankyrin 3): is active in, IDA (part of retinal rod cell) PMID:19299621 | located in, ISS
- CDHR1 (cadherin related family member 1): located in, IEA
- CNGA1 (cyclic nucleotide gated channel subunit alpha 1): is active in, ISS (part of retinal rod cell) | located in, IEA
- CNGA3 (cyclic nucleotide gated channel subunit alpha 3): is active in, ISS (part of retinal cone cell)
- CNGB1 (cyclic nucleotide gated channel subunit beta 1): located in, ISS; IEA
- CNGB3 (cyclic nucleotide gated channel subunit beta 3): is active in, ISS (part of retinal cone cell)
- DHRS3 (dehydrogenase/reductase 3): located in, TAS
- GNAT1 (G protein subunit alpha transducin 1): located in, ISS
- GNAT2 (G protein subunit alpha transducin 2): located in, ISS
- GUCA1A (guanylate cyclase activator 1A): is active in, IDA (part of retinal cone cell) PMID:9620085
- GUCA1B (guanylate cyclase activator 1B): is active in, ISS (part of retinal rod cell)
- GUCA1C (guanylate cyclase activator 1C): located in, IDA (part of retinal rod cell) PMID:11860507
- GUCY2D (guanylate cyclase 2D, retinal): is active in, IDA PMID:7912093; IDA (part of retinal cone cell) PMID:7912093; IBA | located in, IEA
- GUCY2F (guanylate cyclase 2F, retinal): is active in, ISS (part of retinal rod cell) | located in, IEA
- NAPEPLD (N-acyl phosphatidylethanolamine phospholipase D): located in, TAS
- PDE6A (phosphodiesterase 6A): is active in, IBA | located in, ISS
- PDE6B (phosphodiesterase 6B): is active in, IBA | located in, ISS
- PDE6G (phosphodiesterase 6G): is active in, IBA
- PDE6H (phosphodiesterase 6H): is active in, IBA
- PHLPP2 (PH domain and leucine rich repeat protein phosphatase 2): located in, IEA
- PRCD (photoreceptor disc component): is active in, IBA | located in, IDA PMID:27613864; IEA
- PROM1 (prominin 1): located in, IDA PMID:18654668
- RHO (rhodopsin): located in, IDA PMID:19934218
- ROM1: located in, IEA
- SLC24A2 (solute carrier family 24 member 2): is active in, ISS (part of retinal cone cell)

GO term: photoreceptor outer segment membrane
The membrane surrounding the outer segment of a vertebrate photoreceptor.
Identifier: GO:0042622
Parent terms: is a ciliary membrane; part of photoreceptor outer segment
